Organism: Homo sapiens
Source: miEAA, TransmiR Transcription factors precursor

microRNAs (975):
hsa-mir-1302-9, hsa-mir-4508, hsa-mir-6751, hsa-mir-6847, hsa-mir-4276, hsa-mir-558, hsa-mir-4444-1, hsa-mir-4742, hsa-mir-6737, hsa-mir-4738, hsa-let-7a-1, hsa-mir-619, hsa-mir-1976, hsa-mir-708, hsa-mir-591, hsa-mir-3648-2, hsa-mir-4450, hsa-mir-4306, hsa-mir-10525, hsa-mir-26a-1, hsa-mir-941-5, hsa-mir-597, hsa-mir-3975, hsa-mir-4436b-1, hsa-mir-425,
hsa-mir-4666a, hsa-mir-6878, hsa-mir-6776, hsa-mir-581, hsa-mir-5692b, hsa-mir-4802, hsa-mir-6791, hsa-mir-4326, hsa-mir-6090, hsa-mir-548u, hsa-mir-6823, hsa-mir-6134, hsa-mir-130b, hsa-mir-6717, hsa-mir-3115, hsa-mir-6083, hsa-mir-6855, hsa-mir-6868, hsa-mir-10523, hsa-mir-31, hsa-mir-4735, hsa-let-7c, hsa-mir-4716, hsa-mir-338, hsa-mir-6819,
hsa-mir-4769, hsa-mir-5582, hsa-mir-4678, hsa-mir-1237, hsa-mir-3190, hsa-mir-320e, hsa-mir-4680, hsa-mir-450a-1, hsa-mir-1281, hsa-mir-6783, hsa-mir-99a, hsa-mir-548j, hsa-mir-4473, hsa-mir-580, hsa-mir-7703, hsa-mir-17, hsa-mir-3654, hsa-mir-6838, hsa-mir-921, hsa-mir-5010, hsa-mir-3646, hsa-mir-4749, hsa-mir-1289-1, hsa-mir-3163, hsa-mir-302c,
hsa-mir-6852, hsa-mir-5009, hsa-mir-4645, hsa-mir-4669, hsa-mir-195, hsa-mir-2116, hsa-mir-5008, hsa-mir-4471, hsa-mir-3124, hsa-mir-6859-3, hsa-mir-635, hsa-mir-1227, hsa-mir-10393, hsa-mir-6771, hsa-mir-6857, hsa-mir-1181, hsa-mir-553, hsa-mir-181c, hsa-mir-145, hsa-mir-6811, hsa-mir-5187, hsa-mir-181a-2, hsa-mir-9986, hsa-mir-24-1, hsa-mir-1302-4,
hsa-mir-3926-2, hsa-mir-548l, hsa-mir-6795, hsa-mir-10392, hsa-mir-6764, hsa-mir-5194, hsa-mir-148b, hsa-mir-6853, hsa-mir-6750, hsa-mir-642b, hsa-mir-4504, hsa-mir-4489, hsa-mir-6870, hsa-mir-1343, hsa-mir-3657, hsa-mir-940, hsa-mir-614, hsa-mir-601, hsa-mir-3146, hsa-mir-455, hsa-mir-4467, hsa-mir-3912, hsa-mir-1229, hsa-mir-6879, hsa-mir-8075,
hsa-mir-200b, hsa-mir-548s, hsa-mir-4317, hsa-mir-33b, hsa-mir-345, hsa-mir-32, hsa-mir-6814, hsa-mir-4295, hsa-mir-6733, hsa-mir-1908, hsa-mir-7704, hsa-mir-6797, hsa-mir-324, hsa-mir-885, hsa-mir-3661, hsa-mir-3164, hsa-mir-3179-1, hsa-mir-873, hsa-mir-1843, hsa-mir-93, hsa-mir-6802, hsa-mir-3660, hsa-mir-2276, hsa-mir-12132, hsa-mir-4690,
hsa-mir-7-1, hsa-mir-6796, hsa-mir-4256, hsa-mir-1290, hsa-mir-1183, hsa-mir-5090, hsa-mir-6779, hsa-mir-6837, hsa-mir-4418, hsa-mir-3928, hsa-mir-3121, hsa-mir-941-2, hsa-mir-6512, hsa-mir-3917, hsa-mir-6731, hsa-mir-4520-2, hsa-mir-4745, hsa-mir-4521, hsa-mir-6749, hsa-mir-3677, hsa-mir-196a-1, hsa-mir-16-1, hsa-mir-4648, hsa-mir-3684, hsa-mir-1307,
hsa-mir-4765, hsa-mir-30e, hsa-mir-3916, hsa-mir-486-1, hsa-mir-4477b, hsa-mir-3150b, hsa-mir-6864, hsa-mir-4687, hsa-mir-6804, hsa-mir-4435-2, hsa-mir-5696, hsa-mir-340, hsa-mir-6884, hsa-mir-4750, hsa-mir-636, hsa-mir-637, hsa-mir-5706, hsa-let-7a-3, hsa-mir-2861, hsa-mir-4313, hsa-mir-4706, hsa-mir-9-2, hsa-mir-3913-1, hsa-mir-1538, hsa-mir-6818,
hsa-mir-3615, hsa-mir-641, hsa-mir-6741, hsa-mir-12126, hsa-mir-191, hsa-mir-4518, hsa-mir-3925, hsa-mir-6809, hsa-mir-1539, hsa-mir-6812, hsa-mir-4519, hsa-mir-4312, hsa-mir-5683, hsa-mir-6894, hsa-mir-6827, hsa-mir-582, hsa-mir-1302-10, hsa-mir-10398, hsa-mir-6133, hsa-mir-6888, hsa-mir-4658, hsa-mir-7853, hsa-mir-548al, hsa-mir-4677, hsa-mir-6800,
hsa-mir-1203, hsa-mir-449c, hsa-mir-632, hsa-mir-4768, hsa-mir-3159, hsa-mir-148a, hsa-mir-568, hsa-mir-330, hsa-mir-3614, hsa-mir-3151, hsa-mir-6079, hsa-mir-8077, hsa-mir-3659, hsa-mir-10399, hsa-mir-1914, hsa-mir-6747, hsa-mir-22, hsa-mir-6752, hsa-mir-106a, hsa-mir-6744, hsa-mir-1284, hsa-mir-1207, hsa-mir-1200, hsa-mir-5702, hsa-mir-711,
hsa-mir-1276, hsa-mir-657, hsa-mir-142, hsa-mir-4633, hsa-mir-3688-2, hsa-mir-548v, hsa-mir-373, hsa-mir-589, hsa-mir-3692, hsa-mir-141, hsa-mir-1470, hsa-mir-937, hsa-mir-5707, hsa-mir-5585, hsa-mir-6871, hsa-mir-1266, hsa-mir-3651, hsa-mir-449b, hsa-mir-1302-5, hsa-mir-5088, hsa-mir-6076, hsa-mir-3908, hsa-mir-26a-2, hsa-mir-549a, hsa-mir-6836,
hsa-mir-4771-2, hsa-mir-6743, hsa-mir-6846, hsa-mir-6529, hsa-mir-3610, hsa-mir-8064, hsa-mir-5684, hsa-mir-6843, hsa-mir-1294, hsa-mir-16-2, hsa-mir-5787, hsa-mir-9-1, hsa-mir-3125, hsa-mir-4448, hsa-mir-4284, hsa-mir-3665, hsa-mir-616, hsa-mir-638, hsa-mir-4764, hsa-mir-302b, hsa-mir-130a, hsa-mir-3679, hsa-mir-3941, hsa-mir-765, hsa-mir-933,
hsa-mir-128-1, hsa-mir-3650, hsa-mir-1252, hsa-mir-335, hsa-mir-4676, hsa-mir-6880, hsa-mir-4493, hsa-mir-6883, hsa-mir-6874, hsa-mir-10400, hsa-mir-6762, hsa-mir-7150, hsa-mir-4452, hsa-mir-5688, hsa-mir-2909, hsa-mir-9898, hsa-mir-6851, hsa-mir-606, hsa-mir-6822, hsa-mir-6895, hsa-mir-1238, hsa-mir-4442, hsa-mir-876, hsa-mir-6514, hsa-mir-6872,
hsa-mir-4530, hsa-mir-200c, hsa-mir-941-3, hsa-mir-4482, hsa-mir-6866, hsa-mir-762, hsa-mir-3133, hsa-mir-3175, hsa-mir-6861, hsa-mir-643, hsa-mir-1303, hsa-mir-125b-1, hsa-mir-320a, hsa-mir-4753, hsa-mir-3130-2, hsa-mir-4474, hsa-mir-3150a, hsa-mir-208b, hsa-mir-4540, hsa-mir-4691, hsa-mir-6075, hsa-mir-1260b, hsa-mir-6784, hsa-mir-1291, hsa-mir-627,
hsa-mir-153-1, hsa-mir-559, hsa-mir-3616, hsa-mir-6781, hsa-mir-4708, hsa-mir-3196, hsa-mir-1243, hsa-mir-4523, hsa-mir-3675, hsa-mir-3157, hsa-mir-4525, hsa-mir-629, hsa-mir-19b-1, hsa-mir-27a, hsa-mir-4638, hsa-mir-6745, hsa-mir-12119, hsa-mir-12118, hsa-mir-6734, hsa-mir-583, hsa-mir-6803, hsa-mir-4651, hsa-mir-3177, hsa-mir-25, hsa-mir-491,
hsa-mir-6815, hsa-mir-6726, hsa-mir-6825, hsa-mir-1205, hsa-mir-571, hsa-mir-3682, hsa-mir-1278, hsa-mir-1244-1, hsa-mir-181a-1, hsa-mir-27b, hsa-mir-3185, hsa-mir-4754, hsa-mir-922, hsa-mir-4441, hsa-mir-8055, hsa-mir-766, hsa-mir-5687, hsa-mir-3529, hsa-mir-7151, hsa-mir-613, hsa-mir-6510, hsa-mir-181b-1, hsa-mir-7854, hsa-mir-4472-2, hsa-mir-642a,
hsa-mir-7974, hsa-mir-3662, hsa-mir-219a-1, hsa-mir-6755, hsa-mir-4709, hsa-mir-4298, hsa-mir-4999, hsa-mir-1287, hsa-mir-4506, hsa-mir-218-1, hsa-mir-6504, hsa-mir-1204, hsa-mir-4538, hsa-mir-3690-2, hsa-mir-6773, hsa-mir-625, hsa-mir-3174, hsa-mir-484, hsa-mir-4668, hsa-mir-4453, hsa-mir-6070, hsa-mir-6813, hsa-mir-7110, hsa-mir-3179-4, hsa-mir-5682,
hsa-mir-761, hsa-mir-21, hsa-mir-192, hsa-mir-3192, hsa-mir-623, hsa-mir-1292, hsa-mir-6789, hsa-mir-612, hsa-mir-4512, hsa-mir-4660, hsa-mir-4263, hsa-mir-26b, hsa-mir-3198-2, hsa-mir-4440, hsa-mir-6842, hsa-mir-101-2, hsa-mir-6849, hsa-mir-9718, hsa-mir-3127, hsa-mir-181d, hsa-mir-4324, hsa-mir-7847, hsa-mir-6729, hsa-mir-4438, hsa-mir-23b,
hsa-mir-6772, hsa-mir-10526, hsa-mir-4797, hsa-mir-6742, hsa-mir-6768, hsa-mir-7111, hsa-mir-3134, hsa-mir-6769b, hsa-mir-3064, hsa-mir-6875, hsa-mir-1233-1, hsa-mir-6759, hsa-mir-3158-1, hsa-mir-640, hsa-mir-548k, hsa-mir-593, hsa-mir-492, hsa-mir-3155a, hsa-mir-9900, hsa-mir-8485, hsa-mir-4657, hsa-mir-503, hsa-mir-4688, hsa-mir-6873, hsa-mir-188,
hsa-mir-4696, hsa-mir-6081, hsa-mir-661, hsa-mir-7155, hsa-mir-4639, hsa-mir-1288, hsa-let-7i, hsa-mir-6793, hsa-mir-6782, hsa-mir-544b, hsa-mir-1236, hsa-mir-6761, hsa-mir-5705, hsa-mir-9851, hsa-mir-7856, hsa-mir-1296, hsa-mir-11401, hsa-mir-548d-1, hsa-mir-4517, hsa-mir-200a, hsa-mir-3140, hsa-mir-193b, hsa-mir-548ar, hsa-mir-4729, hsa-mir-4681,
hsa-mir-4747, hsa-mir-6515, hsa-mir-7705, hsa-mir-296, hsa-mir-367, hsa-mir-4782, hsa-mir-877, hsa-mir-6862-1, hsa-mir-4315-1, hsa-mir-3649, hsa-mir-4685, hsa-mir-6788, hsa-mir-6839, hsa-mir-194-2, hsa-mir-4537, hsa-mir-499b, hsa-mir-3664, hsa-mir-6863, hsa-mir-190a, hsa-mir-4485, hsa-mir-3176, hsa-mir-548at, hsa-mir-4786, hsa-mir-586, hsa-mir-3137,
hsa-mir-3613, hsa-mir-6766, hsa-mir-664a, hsa-mir-6077, hsa-mir-4659b, hsa-mir-6785, hsa-let-7d, hsa-mir-196a-2, hsa-mir-3189, hsa-mir-5191, hsa-mir-676, hsa-mir-1228, hsa-mir-15b, hsa-mir-6824, hsa-mir-3922, hsa-mir-3611, hsa-mir-5587, hsa-mir-100, hsa-mir-30d, hsa-mir-1249, hsa-mir-6730, hsa-mir-936, hsa-mir-569, hsa-mir-5703, hsa-mir-548au,
hsa-mir-1184-1, hsa-mir-146b, hsa-mir-1469, hsa-mir-6885, hsa-mir-429, hsa-mir-8059, hsa-mir-4695, hsa-mir-1231, hsa-mir-6754, hsa-mir-4720, hsa-mir-339, hsa-mir-301a, hsa-mir-10397, hsa-mir-4793, hsa-mir-3191, hsa-mir-6770-3, hsa-mir-5004, hsa-mir-454, hsa-let-7g, hsa-mir-5047, hsa-mir-7976, hsa-let-7e, hsa-mir-4774, hsa-mir-301b, hsa-mir-3193,
hsa-mir-4659a, hsa-mir-4435-1, hsa-mir-561, hsa-mir-664b, hsa-mir-6738, hsa-mir-132, hsa-mir-4425, hsa-mir-12136, hsa-mir-1206, hsa-mir-4751, hsa-mir-1225, hsa-mir-320b-2, hsa-mir-3122, hsa-mir-6844, hsa-mir-551a, hsa-mir-3162, hsa-mir-4665, hsa-mir-106b, hsa-mir-6728, hsa-mir-6740, hsa-mir-3686, hsa-mir-30c-2, hsa-mir-4800, hsa-let-7b, hsa-mir-3160-1,
hsa-mir-4724, hsa-mir-6727, hsa-mir-3929, hsa-mir-3188, hsa-mir-6889, hsa-mir-590, hsa-mir-3199-2, hsa-mir-6787, hsa-mir-608, hsa-mir-4503, hsa-mir-5697, hsa-mir-548e, hsa-mir-3909, hsa-mir-4515, hsa-mir-3116-1, hsa-mir-6758, hsa-mir-6859-1, hsa-mir-939, hsa-mir-6732, hsa-mir-609, hsa-mir-4496, hsa-mir-216a, hsa-mir-30b, hsa-mir-181b-2, hsa-mir-2355,
hsa-mir-3180-5, hsa-mir-663a, hsa-mir-7845, hsa-mir-7973-1, hsa-mir-125a, hsa-mir-450a-2, hsa-mir-4757, hsa-mir-5091, hsa-mir-548a-3, hsa-mir-7109, hsa-mir-5192, hsa-mir-1302-2, hsa-mir-941-1, hsa-mir-6511b-1, hsa-mir-6892, hsa-mir-6816, hsa-mir-4733, hsa-mir-6833, hsa-mir-3194, hsa-mir-5589, hsa-mir-95, hsa-mir-3173, hsa-mir-6513, hsa-mir-2278, hsa-mir-3652,
hsa-mir-3142, hsa-mir-12127, hsa-mir-423, hsa-mir-3153, hsa-mir-3940, hsa-mir-12135, hsa-mir-4755, hsa-mir-6124, hsa-mir-5695, hsa-mir-941-4, hsa-mir-1302-3, hsa-mir-1277, hsa-mir-3620, hsa-mir-6817, hsa-mir-4462, hsa-mir-4743, hsa-mir-6132, hsa-mir-4653, hsa-mir-5690, hsa-mir-107, hsa-mir-198, hsa-mir-4804, hsa-mir-4293, hsa-mir-4799, hsa-mir-6748,
hsa-mir-6739, hsa-mir-4539, hsa-mir-1537, hsa-mir-548aw, hsa-mir-548ac, hsa-mir-6072, hsa-mir-135b, hsa-mir-4731, hsa-mir-6790, hsa-mir-6834, hsa-mir-630, hsa-mir-1270, hsa-mir-12133, hsa-mir-3132, hsa-mir-5692c-2, hsa-mir-3655, hsa-mir-3180-2, hsa-mir-4707, hsa-mir-4329, hsa-mir-4721, hsa-mir-6770-1, hsa-mir-10396a, hsa-mir-3926-1, hsa-mir-548z, hsa-mir-4420,
hsa-mir-1302-11, hsa-mir-3936, hsa-mir-1285-1, hsa-mir-103a-2, hsa-mir-588, hsa-mir-938, hsa-mir-6850, hsa-mir-4748, hsa-mir-4761, hsa-mir-3143, hsa-mir-4451, hsa-mir-4722, hsa-mir-3618, hsa-mir-4514, hsa-mir-548bb, hsa-mir-1256, hsa-mir-139, hsa-mir-19a, hsa-let-7f-1, hsa-mir-4784, hsa-mir-6769a, hsa-mir-634, hsa-mir-564, hsa-mir-4692, hsa-mir-4258,
hsa-mir-628, hsa-mir-4730, hsa-mir-1226, hsa-mir-1248, hsa-mir-4457, hsa-mir-4323, hsa-mir-2467, hsa-mir-203b, hsa-mir-302d, hsa-mir-6848, hsa-mir-3198-1, hsa-mir-6778, hsa-mir-4437, hsa-mir-12121, hsa-mir-18a, hsa-mir-4499, hsa-mir-203a, hsa-mir-3184, hsa-mir-1255b-2, hsa-mir-92b, hsa-mir-23a, hsa-mir-1234, hsa-mir-30c-1, hsa-mir-3658, hsa-mir-6798,
hsa-mir-3148, hsa-mir-125b-2, hsa-mir-604, hsa-mir-3960, hsa-mir-320b-1, hsa-mir-6757, hsa-mir-1293, hsa-mir-5680, hsa-mir-6777, hsa-mir-562, hsa-mir-7112, hsa-mir-4734, hsa-mir-6780b, hsa-mir-6831, hsa-mir-4511, hsa-mir-6886, hsa-mir-6865, hsa-mir-621, hsa-mir-2110, hsa-mir-4644, hsa-mir-4777, hsa-mir-28, hsa-mir-4641, hsa-mir-3180-4, hsa-mir-1255a,
hsa-mir-4744, hsa-mir-3913-2, hsa-mir-6511a-1, hsa-mir-6832, hsa-mir-4766, hsa-mir-550a-1, hsa-mir-4714, hsa-mir-6801, hsa-mir-6835, hsa-mir-624, hsa-mir-3161, hsa-mir-7-3, hsa-mir-5188, hsa-mir-6125, hsa-mir-4640, hsa-mir-4796, hsa-mir-5700, hsa-mir-1913, hsa-mir-4498, hsa-mir-186, hsa-mir-6736, hsa-mir-365a, hsa-mir-4427, hsa-mir-5584, hsa-mir-554,
hsa-mir-7107, hsa-mir-7706, hsa-mir-5708, hsa-mir-1178, hsa-mir-6165, hsa-mir-4315-2, hsa-mir-532, hsa-mir-4775, hsa-mir-6877, hsa-mir-3910-2, hsa-mir-942, hsa-mir-6805, hsa-mir-6501, hsa-mir-4278, hsa-mir-15a, hsa-mir-542, hsa-mir-10394, hsa-mir-4449, hsa-mir-4296, hsa-mir-550a-2, hsa-mir-7114, hsa-mir-4642, hsa-mir-6856, hsa-mir-5094, hsa-mir-4728,
hsa-mir-4756, hsa-mir-7850, hsa-mir-6891, hsa-mir-4434, hsa-mir-4763, hsa-mir-3680-1, hsa-mir-6876, hsa-mir-29c, hsa-mir-6860, hsa-mir-6862-2, hsa-mir-298, hsa-mir-6780a, hsa-mir-8082, hsa-mir-4723, hsa-mir-361, hsa-mir-4667, hsa-mir-7973-2, hsa-mir-6753, hsa-mir-375, hsa-mir-7106, hsa-mir-555, hsa-mir-3180-3, hsa-mir-4779, hsa-mir-4663, hsa-mir-6890,
hsa-mir-6735, hsa-mir-4513, hsa-mir-3145, hsa-mir-6719, hsa-mir-1233-2, hsa-mir-4507, hsa-mir-3690-1, hsa-mir-6806, hsa-mir-548h-2, hsa-mir-658, hsa-mir-8072, hsa-mir-1909, hsa-mir-6807, hsa-mir-4260, hsa-mir-5193, hsa-mir-6867, hsa-mir-548o-2, hsa-let-7a-2, hsa-mir-302a, hsa-mir-548p, hsa-mir-584, hsa-mir-185, hsa-mir-7851, hsa-mir-103a-1, hsa-mir-1250,
hsa-mir-6854, hsa-mir-6786, hsa-mir-20a, hsa-mir-99b, hsa-mir-6499, hsa-mir-29b-2, hsa-mir-210, hsa-mir-4758, hsa-mir-4470, hsa-mir-3678, hsa-mir-595, hsa-mir-6775, hsa-mir-378d-2, hsa-mir-4423, hsa-mir-3691, hsa-mir-24-2, hsa-mir-744, hsa-mir-424, hsa-mir-6829, hsa-mir-153-2, hsa-mir-4699, hsa-mir-639, hsa-mir-943, hsa-mir-146a, hsa-mir-6821,
hsa-mir-378h, hsa-mir-6516, hsa-mir-647, hsa-mir-6084, hsa-mir-6893, hsa-mir-8066, hsa-mir-1915, hsa-mir-3178, hsa-mir-4700, hsa-mir-6506, hsa-mir-3165, hsa-mir-1306, hsa-mir-4655, hsa-mir-449a, hsa-mir-6794, hsa-mir-5003, hsa-mir-5093, hsa-mir-4727, hsa-mir-4701, hsa-mir-6840, hsa-mir-4726, hsa-mir-3129, hsa-mir-3183, hsa-mir-1180, hsa-mir-92a-1,
hsa-mir-3939, hsa-mir-6774, hsa-mir-34c, hsa-mir-3136, hsa-mir-4522, hsa-mir-5087, hsa-mir-3181, hsa-mir-149, hsa-mir-3167, hsa-mir-567, hsa-mir-5698, hsa-mir-4673, hsa-mir-12130, hsa-mir-8086, hsa-mir-6505, hsa-mir-4287, hsa-mir-5001, hsa-mir-1304, hsa-mir-2277, hsa-mir-3128, hsa-mir-8085, hsa-mir-1322, hsa-mir-499a, hsa-mir-3680-2, hsa-mir-578,
hsa-mir-6767, hsa-mir-671, hsa-mir-3180-1, hsa-mir-6869, hsa-mir-4789, hsa-mir-3138, hsa-mir-935, hsa-mir-10395, hsa-mir-4647, hsa-mir-450b, hsa-mir-4479, hsa-mir-6721, hsa-mir-4646, hsa-mir-4259, hsa-mir-4781, hsa-mir-30a, hsa-mir-6799, hsa-mir-182, hsa-mir-6810, hsa-mir-7113, hsa-mir-4736, hsa-mir-1271, hsa-mir-33a, hsa-mir-4674, hsa-mir-3619

microRNA set: SP1
